GO term: formate transport
Species: Mus musculus
Database: Gene Ontology annotations
Description: The directed movement of formate into, out of or within a cell, or between cells, by means of some agent such as a transporter or pore.
Identifier: GO:0015724
Parent terms: is a monocarboxylic acid transport
Aspect: biological process
Evidence codes: IDA direct assay; IMP mutant phenotype

Genes annotated directly (1):
- Slc26a6 (solute carrier family 26, member 6): acts upstream of or within, IDA PMID:11459928 | involved in, IDA PMID:12119287; IMP PMID:22895259; IDA PMID:12217875; IDA PMID:17151144
